microRNA set: GO0034372 very low density lipoprotein particle remodeling
Species: Homo sapiens
Database: miEAA, miRWalk GO mature

microRNAs (7):
- hsa-let-7b-5p
- hsa-miR-1-3p
- hsa-miR-138-5p
- hsa-miR-148b-3p
- hsa-miR-155-5p
- hsa-miR-26b-5p
- hsa-miR-29a-3p
